Norovirus Hu/GII-4/CGMH16/2007/TW full_polyprotein 1..1699
Homo sapiens, Enrichr library Virus-Host PPI P-HIPSTer 2020

Set type: human proteins that interact, or are predicted to interact, with a virus or viral protein
Resource: http://phipster.org/

Genes (54):
ABL1, APP, ATM, BAG3, BRCA1, CALR, CBX5, CD8A, CDK2, CSNK2A1, CTNNB1, CUL1, CUL3, DIAPH1, EP300, ESR1, EVL, EZR, F2, FASLG, FN1, GRB2, GSK3B, HSP90AA1, HSP90AB1,
LILRB1, MSN, NPM1, PKM, PLEC, SERPINF2, SFN, SOS2, SQSTM1, SRC, SRPK2, STAT1, STAT3, SUMO2, TAP2, TERF1, TERF2, TP53, TRAF2, TRIB3, VARS1, VCAM1, VCP, YWHAB, YWHAE,
YWHAG, YWHAH, YWHAQ, YWHAZ
